Gene set: hsa-miR-3155b
Species: Homo sapiens
Database: Harmonizome dataset TargetScan Predicted Conserved microRNA Targets
Description: microRNA 3155b. microRNAs (miRNAs) are short (20-24 nt) non-coding RNAs that are involved in post-transcriptional regulation of gene expression in multicellular organisms by affecting both the stability and translation of mRNAs. miRNAs are transcribed by RNA polymerase II as part of capped and polyadenylated primary transcripts (pri-miRNAs) that can be either protein-coding or non-coding. The primary transcript is cleaved by the Drosha ribonuclease III enzyme to produce an approximately 70-nt stem-loop precursor miRNA (pre-miRNA), which is further cleaved by the cytoplasmic Dicer ribonuclease to generate the mature miRNA and antisense miRNA star (miRNA*) products. The mature miRNA is incorporated into a RNA-induced silencing complex (RISC), which recognizes target mRNAs through imperfect base pairing with the miRNA and most commonly results in translational inhibition or destabilization of the target mRNA. The RefSeq represents the predicted microRNA stem-loop. [provided by RefSeq, Sep 2009] (NCBI Entrez Gene Database, 100628560)
Link: http://www.targetscan.org/cgi-bin/targetscan/vert_70/targetscan.cgi?mirg=hsa-miR-3155b
Set type: microRNA
Association: target gene-microRNA associations predicted using conserved miRNA seed sequences
Measurement: association by computational motif search

Genes (275):
TWNK TGFBR3 XPO4 PTGER4 S100PBP HIVEP2 UXT AVL9 MEN1 PTGIR FGF1 MYCBP2 BTG4 SLC20A2 PIK3CD HLA-DOB PTPRE ANAPC7 TNFSF9 WASHC4 IFNAR1 ABLIM2 KLHL21 KCNJ2 TOPBP1
HK2 PIKFYVE HSPG2 STRN FOSL2 PCDH19 SLC6A1 LYSMD1 LTBP2 PRRT2 KIAA1549 ZNF667 CSRNP2 FNDC5 HOXA5 DACH1 CRTC3 HTT TRPS1 ZSWIM6 VCP DCLK3 MAP2 DPYSL2 RTN3
PI4KB ACVR1B PEA15 HNRNPUL2 RIMS2 SAMD4B TRIM71 CBLN3 RHOBTB1 TBC1D24 FXYD7 RETREG1 APBA1 MTF2 UBAP2L N4BP2L2 SORBS2 ZNF322 SNN LCOR TRIOBP LDLRAD3 IL20RB GTF3C4 STX5
POLH MYO7A NXPH2 SERTAD1 TNRC6C COL11A2 MED15 MAGI1 PRM1 MMP14 YTHDF3 MAP4K2 MINK1 PKNOX1 UBN2 EIF4G2 BCL7B TMEM121B FCRL5 TNK2 CNNM1 DCHS1 RRP12 CHST11 ESS2
DELE1 FAM110B ESYT1 DND1 CRTC2 RARG SOX21 EMX1 CD40 CRTAP LDLR DCBLD2 RHOBTB3 GIGYF1 SGSM2 QTMAN PTP4A2 FBXO11 LCLAT1 TEP1 DCP1A MAP3K11 APLN KDM4A ADD2
GDNF LRTM2 TRAPPC14 ATP7B MOG GLDN SMARCA2 SLC11A2 NT5C2 PAFAH1B2 GRB10 FHL1 MYOZ3 TEX19 CAMKK1 CNTN2 RBMS2 GPX3 CEP170B ADGRB3 B3GALT5 OSR1 SNX17 PRP4K SLC6A4
RAB8B LOC100130705 EIF5 TEX261 OTUD7B TMEM260 CALU NR5A1 KLF12 ABRAXAS2 TCEANC2 LAT ZNF24 TNPO2 RCSD1 KDM7A DENND1B LYPLA2 ITGA10 PGBD5 SEC24C LONRF2 CELSR2 PELI3 FANCI
PALM TBKBP1 DOLPP1 ATP1B2 CES4A NFE2L1 ASIC1 DTX4 SPOCK2 HNRNPC SBNO1 PRTG RAB4B NLGN4Y PITPNA ATRN GIT1 FOXO4 OLA1 HIPK1 NLGN4X USP2 MAPKAPK2 SEMA4G MEF2D
RNF8 UBE2R2 CIRBP PRR14L RIOX2 TSPOAP1 PALM2AKAP2 CBARP THRA SERINC5 SP6 ZFYVE1 MDGA2 KIF21B AP1G1 PHC2 HIF1AN SCARA3 RPH3A RNF40 TTC9 MBD2 ZDHHC3 ZER1 CAPN6
ANKRD52 PCBP2 FOXN3 ZSWIM5 SF3A1 ALPK3 ATXN7L3 MTF1 GATAD2B MATCAP1 PDAP1 EDA HIC2 ZNF592 SLAIN2 CTDSP2 ASPNAT RALGPS2 SYNCRIP ZC3H7B RAP2A NSD2 POU2F1 CBL GPR173
PDE7B STXBP5L GJC1 SPRY3 SZRD1 EDC3 GLYR1 ARFGEF3 ARHGAP5 PACSIN1 PPP1CB PLEKHM3 PLXNA2 JAKMIP3 GGA2 SHISA6 TET3 SPIN1 SPATS2L TNNI1 PRCD INKA2 NAV1 IGF2 CYB561D1
